Disease: cerebral amyloid angiopathy
Species: Caenorhabditis elegans
Database: Alliance of Genome Resources disease annotations
Description: An amyloidosis where amyloid protein progressively deposits in cerebral blood vessel walls with subsequent degenerative vascular changes that usually result in spontaneous cerebral hemorrhage, ischemic lesions and progressive dementia.
Identifier: DOID:9246
Synonyms: amyloid angiopathy; Amyloidosis - cerebral; cerebral amyloid angiopathies; congophilic angiopathies; Congophilic Angiopathy; Dutch hereditary cerebral amyloid angiopathy
Parent terms: is a cerebral arterial disease; is a inherited metabolic disorder; is a amyloidosis
Child terms with annotated genes: CST3-related cerebral amyloid angiopathy (4); APP-related cerebral amyloid angiopathy (1); ITM2B-related cerebral amyloid angiopathy 1 (1); ITM2B-related cerebral amyloid angiopathy 2 (1)
Evidence codes: IEA electronic annotation

Associated genes (3):
- nep-2 (Neprilysin-2): marker via orthology, IEA based on MME (Hsa)
- apl-1 (Amyloid-beta-like protein): implicated via orthology, IEA based on APP (Hsa)
- itm-2 (Integral membrane protein 2): implicated via orthology, IEA based on ITM2B (Hsa), Itm2b (Mmu)

Further genes annotated to more specific terms (3):
cpi-1, cpi-2, K08B4.7
